GO term: enzyme-substrate adaptor activity
Species: Mus musculus
Database: Gene Ontology annotations
Description: An adaptor that brings together an enzyme and its substrate. Adaptors recruit the substrate to its enzyme, thus contributing to substrate selection and specificity.
Identifier: GO:0140767
Parent terms: is a protein-macromolecule adaptor activity
Child terms with annotated genes: protein ADP-ribosyltransferase-substrate adaptor activity (4); ubiquitin-like ligase-substrate adaptor activity (183)
Aspect: molecular function
Evidence codes: IBA biological aspect of ancestor; IDA direct assay; IEA electronic annotation; ISO sequence orthology; ISS sequence or structural similarity

Genes annotated directly (16):
- Rbp2 (retinol binding protein 2, cellular): enables, ISO (part of retinoid metabolic process) PMID:3417642
- Rragc (Ras-related GTP binding C): enables, IEA; ISO
- Mapkap1 (mitogen-activated protein kinase associated protein 1): enables, IDA (has input Fbxw8; part of cellular response to insulin stimulus; part of TORC2 signaling) PMID:23142081; IDA (has input Prkcb; part of TORC2 signaling) PMID:33850054; IEA; ISO
- Chm (CHM Rab escort protein): enables, ISO PMID:10491170; ISO (part of protein geranylgeranylation; occurs in cytosol) PMID:8513495
- Anapc7 (anaphase promoting complex subunit 7): enables, ISS; IBA; IEA; ISO
- Rbm47 (RNA binding motif protein 47): enables, IDA PMID:24916387; IEA; ISO
- Hsp90aa1 (heat shock protein 90, alpha (cytosolic), class A member 1): enables, IDA (occurs in caveola) PMID:19487814; ISO
- Pabpn1 (poly(A) binding protein, nuclear 1): enables, IDA (part of polyuridylation-dependent mRNA catabolic process; occurs in cytosol) PMID:34904664
- A1cf (APOBEC1 complementation factor): enables, IEA; ISO
- Ppp2r2d (protein phosphatase 2, regulatory subunit B, delta): enables, IDA (has input Mki67) PMID:39003739; IEA
- Rptor (regulatory associated protein of MTOR, complex 1): enables, ISS; ISO
- Lalba (lactalbumin, alpha): enables, ISO
- Ppp2r2a (protein phosphatase 2, regulatory subunit B, alpha): enables, IDA (has input Mki67) PMID:39003739; IEA
- Pan3 (PAN3 poly(A) specific ribonuclease subunit): enables, ISO PMID:24872509; ISO PMID:41275497
- Gfi1 (growth factor independent 1 transcription repressor): enables, ISS; ISO
- Eme2 (essential meiotic structure-specific endonuclease subunit 2): enables, IEA; ISO

Genes annotated directly: enables, IBA (9):
- Adrm1 (adhesion regulating molecule 1 26S proteasome ubiquitin receptor)
- Adrm1b (adhesion regulating molecule 1B)
- Cdc16 (CDC16 cell division cycle 16)
- Cdc23 (CDC23 cell division cycle 23)
- Cdc27 (cell division cycle 27)
- Cdc50a (cell division cycle 50 P4-ATPase accessory subunit A)
- Cdc50b (cell division cycle 50 P4-ATPase accessory subunit B)
- Cdc50c (Cdc50 family member C)
- Prr3 (proline-rich polypeptide 3)

Genes annotated directly: enables, IEA (5):
- Ppp2r2c (protein phosphatase 2, regulatory subunit B, gamma)
- Epc1 (enhancer of polycomb homolog 1)
- Wdr6 (WD repeat domain 6)
- Ppp2r2b (protein phosphatase 2, regulatory subunit B, beta)
- Magi3 (membrane associated guanylate kinase, WW and PDZ domain containing 3)

Genes annotated directly: enables, ISS; IEA; ISO (4):
Ppp1r10 Qtrt2 Rictor Tut1

Further genes annotated to more specific terms (187):
Pef1, Klhdc3, Ivns1abp, Pramel35, Asb14, Rab40c, Arrdc1, Rab40b, Klhl30, Pramel18, Lrrc75a, Lrrc58, Dtx3l, Fbxw8, Herpud1, Pramel28, Klhl38, Kbtbd12, Pramel30, Fzr1, Btrc, Socs7, Klhl13, Fem1c, Nmnat2,
Fbxo42, Oog3, Klhl2, Pramel43, Spsb1, Fbxo48, Fbxo31, Fbxl8, Pramel42, Socs2, Klhl8, Pramel41, Fbxo11, Ccnf, Keap1, Klhl20, Pramel20, Klhl6, Fbxw4, Pcmtd1, Wdr77, Klhl23, Pramel12, Fbxl22, Pramel15,
Fbxo10, Pramel33, Fbxl12, Sel1l, Pramel22, Pramel44, Pramel45, Ankrd9, Paqr3, Kbtbd8, Smad7, Dcaf12, Lztr1, Klhl40, Armc5, Pdcd6, Fbxo38, Kctd10, Klhl11, Suv39h2, Kbtbd2, Klhl15, Dcaf1, Asb7, Fbxl3,
Vhl, Znrd2, Crbn, Klhl9, Pramel29, Pramel25, Fbxo7, Klhl26, Fbxl6, Trpc4ap, Spsb4, Kctd17, Kbtbd6, Fbxo4, Fbxw7, Ambra1, Fbxl19, Klhl29, Klhl32, Pramel26, Klhl7, Klhl41, Gan, Spsb2, Fem1al,
Klhl35, Fbxo45, Hpf1, Fem1b, Pramel47, Ccin, Cdc20, Klhl18, Fbxo32, Fbxl4, Klhl24, Pramel19, Smad6, Pramel16, Fbxl17, Spsb3, Pramel1, Klhdc10, Fbxo3, Asb11, Pramel32, Rhobtb2, Pramel51, Asb16, Fbxo44,
Klhl3, Fbxo28, Ipp, Skp2, Fbxl2, Pramel53, Klhl21, Pramel13, Klhdc2, Pramel38, Kif12, Det1, Pramel46, Nmnat1, Klhdc1, Pramel5, Pramel23, Fbxl21, Appbp2, Kbtbd3, Klhl10, Axin1, Pramel40, Pnkp, Klhl17,
Pramel11, Sh3bgrl, Asb18, Kctd13, Oog1, Klhl28, Arrdc4, Fem1a, Fbxo9, Fbxo22, Fbxw11, Skp1, Enc1, Klhl4, Trim55, Kbtbd7, Klhl1, Pramel21, Klhl25, Tnfaip1, Klhl36, Pramel24, Asb9, Cdk5rap3, Zswim8,
Fbxo46, Dcaf13, Pramel7, Ercc8, Pramel14, Klhl12, Fbxo24, Pramel31, Ubr4, Oog2, Klhl22, Asb1
